# lower urinary tract mesenchyme

Organism: Mus musculus
Source: Alliance of Genome Resources curated wild-type expression
Aspect: anatomical structure

Genes expressed here (27):
- Aip (aryl-hydrocarbon receptor-interacting protein): (TS23, RNA in situ) PMID:22988430
- Bach2 (BTB and CNC homology, basic leucine zipper transcription factor 2): (TS23, RNA in situ) PMID:22988430
- Crip2 (cysteine rich protein 2): (TS23, RNA in situ) PMID:22988430
- Cux2 (cut-like homeobox 2): (TS23, RNA in situ) PMID:22988430
- Epas1 (endothelial PAS domain protein 1): (TS23, RNA in situ) PMID:22988430
- Fos (Fos proto-oncogene, AP-1 transcription factor subunit): (TS23, RNA in situ) PMID:22988430
- Gata2 (GATA binding protein 2): (TS23, RNA in situ) PMID:22988430
- Gtf2a1 (general transcription factor II A, 1): (TS23, RNA in situ) PMID:22988430
- Hand2 (heart and neural crest derivatives expressed 2): (TS23, RNA in situ) PMID:22988430
- Heyl (hairy/enhancer-of-split related with YRPW motif-like): (TS23, RNA in situ) PMID:22988430
- Hivep2 (human immunodeficiency virus type I enhancer binding protein 2): (TS23, RNA in situ) PMID:22988430
- Kdm4a (lysine (K)-specific demethylase 4A): (TS23, RNA in situ) PMID:22988430
- Klf7 (Kruppel-like transcription factor 7 (ubiquitous)): (TS23, RNA in situ) PMID:22988430
- Meis1 (Meis homeobox 1): (TS23, RNA in situ) PMID:22988430
- Myc (Myc proto-oncogene, bHLH transcription factor): (TS23, RNA in situ) PMID:22988430
- Ncoa2 (nuclear receptor coactivator 2): (TS23, RNA in situ) PMID:22988430
- Ndrg2 (N-myc downstream regulated gene 2): (TS23, RNA in situ) PMID:22988430
- Pcgf3 (polycomb group ring finger 3): (TS23, RNA in situ) PMID:22988430
- Rtn4 (reticulon 4): (TS23, RNA in situ) PMID:22988430
- Smarcd1 (SWI/SNF related BAF chromatin remodeling complex subunit D1): (TS23, RNA in situ) PMID:22988430
- Sqstm1 (sequestosome 1): (TS23, RNA in situ) PMID:22988430
- Tacc2 (transforming, acidic coiled-coil containing protein 2): (TS23, RNA in situ) PMID:22988430
- Tead1 (TEA domain family member 1): (TS23, RNA in situ) PMID:22988430
- Usf1 (upstream transcription factor 1): (TS23, RNA in situ) PMID:22988430
- Usf2 (upstream transcription factor 2): (TS23, RNA in situ) PMID:22988430
- Vps26b (VPS26 retromer complex component B): (TS23, RNA in situ) PMID:22988430
- Zmym3 (zinc finger, MYM-type 3): (TS23, RNA in situ) PMID:22988430

Identifier: EMAPA:38177
Parent terms: part of lower urinary tract
